Organism: Macaca mulatta
Source: Gene Ontology annotations
Aspect: biological process
Evidence codes: IBA biological aspect of ancestor; IEA electronic annotation

Genes annotated directly (1):
- MARCHF5 (membrane associated ring-CH-type finger 5): involved in, IBA; IEA

Genes annotated directly: involved in, IEA (4):
- CYRIB (CYFIP related Rac1 interactor B)
- MYO19 (myosin XIX)
- STAT2 (signal transducer and activator of transcription 2)
- TMEM135 (transmembrane protein 135)

Further genes annotated to more specific terms (12):
- AURKA (aurora kinase A)
- DNM1L (dynamin 1 like)
- MCU
- MFF
- MIEF1
- MIEF2
- MUL1
- PGAM5
- PINK1 (PTEN induced kinase 1)
- RALA (RAS like proto-oncogene A)
- RALBP1 (ralA binding protein 1)
- SPIRE1 (spire type actin nucleation factor 1)

GO term: regulation of mitochondrial fission
Any process that modulates the rate, frequency or extent of mitochondrial fission. Mitochondrial fission is the division of a mitochondrion within a cell to form two or more separate mitochondrial compartments.
Identifier: GO:0090140
Synonyms: regulation of mitochondrial division
Parent terms: is a regulation of mitochondrion organization; is a regulation of anatomical structure morphogenesis
Regulates: regulates mitochondrial fission
Child terms with annotated genes: positive regulation of mitochondrial fission (13); negative regulation of mitochondrial fission (1)
